Organism: Homo sapiens
Source: Enrichr library Virus-Host PPI P-HIPSTer 2020
Set type: human proteins that interact, or are predicted to interact, with a virus or viral protein
Resource: http://phipster.org/

Genes (23):
- VARS1 (valyl-tRNA synthetase 1)
- YWHAQ (tyrosine 3-monooxygenase/tryptophan 5-monooxygenase activation protein theta)
- CTNNB1 (catenin beta 1)
- CUL3 (cullin 3)
- YWHAG (tyrosine 3-monooxygenase/tryptophan 5-monooxygenase activation protein gamma)
- APP (amyloid beta precursor protein)
- EP300 (EP300 lysine acetyltransferase)
- YWHAB (tyrosine 3-monooxygenase/tryptophan 5-monooxygenase activation protein beta)
- STAT1 (signal transducer and activator of transcription 1)
- ESR1 (estrogen receptor 1)
- YWHAH (tyrosine 3-monooxygenase/tryptophan 5-monooxygenase activation protein eta)
- ADRB2 (adrenoceptor beta 2)
- CUL1 (cullin 1)
- SRC (SRC proto-oncogene, non-receptor tyrosine kinase)
- YWHAE (tyrosine 3-monooxygenase/tryptophan 5-monooxygenase activation protein epsilon)
- HSPA4 (heat shock protein family A (Hsp70) member 4)
- SFN (stratifin)
- PIK3R3 (phosphoinositide-3-kinase regulatory subunit 3)
- GRB2 (growth factor receptor bound protein 2)
- STAT3 (signal transducer and activator of transcription 3)
- YWHAZ (tyrosine 3-monooxygenase/tryptophan 5-monooxygenase activation protein zeta)
- BAG3 (BAG cochaperone 3)
- ATM (ATM serine/threonine kinase)

Gene list: Human betaherpesvirus 7 envelope glycoprotein UL33 (gene: U12)
